Compound: Dilazep
Species: Homo sapiens
Database: DSigDB
Evidence: PubChem bioassay activity

Targets (3):
- CYP3A4 (cytochrome P450 family 3 subfamily A member 4): Potency 10.0 uM
- NFE2L2 (NFE2 like bZIP transcription factor 2): Ratio Potency (uM) 11.0044 uM; Potency 11.8823 uM
- TDP1 (tyrosyl-DNA phosphodiesterase 1): Potency 16.7889 uM; Potency 23.715 uM
